regulation of mRNA splicing, via spliceosome
Bos taurus, Gene Ontology annotations

Any process that modulates the frequency, rate or extent of mRNA splicing via a spliceosomal mechanism.

Identifier: GO:0048024
Synonyms: regulation of nuclear mRNA splicing, via spliceosome
Parent terms: is a regulation of RNA splicing; is a regulation of mRNA processing
Regulates: regulates mRNA splicing, via spliceosome
Child terms with annotated genes: regulation of alternative mRNA splicing, via spliceosome (45); negative regulation of mRNA splicing, via spliceosome (11); positive regulation of mRNA splicing, via spliceosome (9)
Aspect: biological process
Evidence codes: IBA biological aspect of ancestor; IEA electronic annotation; ISS sequence or structural similarity

Genes annotated directly (8):
- CDK11 (cyclin dependent kinase 11): involved in, IBA
- H1-2 (H1.2 linker histone, cluster member): involved in, ISS; IEA
- H1-3 (H1.3 linker histone, cluster member): involved in, ISS
- HNRNPK (heterogeneous nuclear ribonucleoprotein K): involved in, IBA
- JMJD6 (jumonji domain containing 6, arginine demethylase and lysine hydroxylase): involved in, ISS
- QKI (QKI, KH domain containing RNA binding): involved in, ISS; IBA
- SRRM1 (serine and arginine repetitive matrix 1): involved in, IBA
- SRSF3 (serine and arginine rich splicing factor 3): involved in, ISS

Genes annotated directly: involved in, IEA (9):
CCNL2 RBM20 METTL16 TIA1 CCNL1 KHDRBS1 SON KHDRBS3 LARP7

Further genes annotated to more specific terms (51):
- ARGLU1 (arginine and glutamate rich 1)
- C1QBP (complement C1q binding protein)
- CELF3 (CUGBP Elav-like family member 3)
- CELF5 (CUGBP Elav-like family member 5)
- DAZAP1 (DAZ associated protein 1)
- DDX17 (DEAD-box helicase 17)
- DDX5 (DEAD-box helicase 5)
- EIF4A3 (eukaryotic translation initiation factor 4A3)
- FMR1 (Fragile X messenger ribonucleoprotein 1)
- HNRNPA1 (heterogeneous nuclear ribonucleoprotein A1)
- KHDRBS2 (KH RNA binding domain containing, signal transduction associated 2)
- MAGOH (mago homolog, exon junction complex subunit)
- MYOD1 (myogenic differentiation 1)
- NCBP1 (nuclear cap binding protein subunit 1)
- NOVA2 (NOVA alternative splicing regulator 2)
- NSRP1 (nuclear speckle splicing regulatory protein 1)
- NUP98 (nucleoporin 98 and 96 precursor)
- PCBP4 (poly(rC) binding protein 4)
- PTBP1 (polypyrimidine tract binding protein 1)
- PUF60 (poly(U) binding splicing factor 60)
- RBFOX1 (RNA binding fox-1 homolog 1)
- RBFOX2 (RNA binding fox-1 homolog 2)
- RBFOX3 (RNA binding fox-1 homolog 3)
- RBM11 (RNA binding motif protein 11)
- RBM14 (RNA binding motif protein 14)
- RBM15 (RNA binding motif protein 15)
- RBM15B (RNA binding motif protein 15B)
- RBM24 (RNA binding motif protein 24)
- RBM25 (RNA binding motif protein 25)
- RBM4 (RNA binding motif protein 4)
- RBM47 (RNA binding motif protein 47)
- RBM5 (RNA binding motif protein 5)
- RBM7 (RNA binding motif protein 7)
- RBM8A (RNA binding motif protein 8A)
- RBMXL2 (RBMX like 2)
- RNPS1 (RNA binding protein with serine rich domain 1)
- RPS6KB1 (ribosomal protein S6 kinase B1)
- SAP18 (Sin3A associated protein 18)
- SMU1 (SMU1 DNA replication regulator and spliceosomal factor)
- SNW1 (SNW domain containing 1)
- SRRM4 (serine/arginine repetitive matrix 4)
- SRSF1 (serine and arginine rich splicing factor 1)
- SRSF10 (serine and arginine rich splicing factor 10)
- SRSF12 (serine and arginine rich splicing factor 12)
- SRSF2 (serine and arginine rich splicing factor 2)
- SRSF6 (serine and arginine rich splicing factor 6)
- SRSF7 (serine and arginine rich splicing factor 7)
- THRAP3 (thyroid hormone receptor associated protein 3)
- THUMPD2 (THUMP domain containing 2)
- TRA2B (transformer 2 beta homolog)
- WTAP (WT1 associated protein)
